# Sclerotic foci within carpal bones

Organism: Homo sapiens
Source: Human Phenotype Ontology gene annotations

Genes with this phenotype in their diseases (1):
- LEMD3 (LEM domain containing 3): Isolated osteopoikilosis (ORPHA:166119, occasional)

Identifier: HP:0004240
Parent terms: is a Sclerosis of hand bone; is a Abnormal calcification of the carpal bones
